Set: ltbr
Organism: Homo sapiens
Source: Harmonizome dataset GeneRIF Biological Term Annotations
Set type: biological term
Association: gene-biological term associations from literature-supported statements describing functions of genes
Measurement: association by literature curation
lymphotoxin beta receptor (TNFR superfamily, member 3). This gene encodes a member of the tumor necrosis factor receptor superfamily. The major ligands of this receptor include lymphotoxin alpha/beta and tumor necrosis factor ligand superfamily member 14. The encoded protein plays a role in signalling during the development of lymphoid and other organs, lipid metabolism, immune response, and programmed cell death. Activity of this receptor has also been linked to carcinogenesis. Alternatively spliced transcript variants encoding multiple isoforms have been observed. [provided by RefSeq, Aug 2012] (NCBI Entrez Gene Database, 4055)

Genes (3):
- ADIPOR1 (adiponectin receptor 1)
- LTBR (lymphotoxin beta receptor)
- TRAF3 (TNF receptor associated factor 3)
